Organism: Pseudomonas aeruginosa PAO1
Source: Gene Ontology annotations
Aspect: cellular component
Evidence codes: IBA biological aspect of ancestor

Genes annotated directly (1):
- coaC: part of, IBA

GO term: phosphopantothenoylcysteine decarboxylase complex
A protein complex that catalyzes decarboxylation of 4'-phosphopantothenoylcysteine to yield 4'-phosphopantetheine; this is the third step in the biosynthesis of Coenzyme A. The complex is homotrimeric in many eukaryotes, but is a heterotrimer in Saccharomyces.
Identifier: GO:0071513
Parent terms: is a catalytic complex; part of cytoplasm
